PMC4330385-supp Gkv024 nar-03005-x-2014-File010.pdf-149-ZNF160 ZNF160
Homo sapiens, Enrichr library Rummagene transcription factors

Study: PMC4330385
Set type: gene sets mined from supplementary tables of open-access papers
Resource: https://rummagene.com/

Genes (27):
CACNG7, CACNG8, CNOT3, EPN1, GP6, LENG1, LENG8, LENG9, LILRA1, LILRA2, LILRA3, LILRA4, LILRA6, LILRB1, LILRB2, LILRB5, NAT14, NCR1, NLRP5, PPP1R12C, PPP6R1, PRKCG, SHISA7, TMEM150B, TTYH1,
UBE2S, ZNF787
